Organism: Homo sapiens
Source: ChEA3 tissue library, all tissues
Content: genes co-expressed with the factor in samples of this tissue

Co-expressed genes (300):
PCDHA4, RPS6KA5, CYSLTR1, AGO3, GNPDA2, SHPRH, ODF2L, RP11-307A17.2, RPAP2, HELB, ZNF793, ZNF445, MPV17L, ZBTB25, DDHD1, ZNF790, ZBTB8B, ADAMTSL3, ZNF665, ORC4, CSPG4P12, KPNA5, CCDC122, AP4S1, BNIP3P41,
C15orf40, N4BP2L2, KIAA1328, LRRC8B, MAPKAPK5, ZNF548, FSIP2, CLN5, ASB3, FAM241A, INTU, SYT15, MIPOL1, FRK, BCAS2P2, ZNF519, WDPCP, FAM221A, TMEM182, PPP1R3E, IREB2, RP5-1000K24.2, ZNF891, ZNF674, ZNF280D,
OLA1P3, TSLIG3C, C4orf36, WTIP, SLC35E3, MCF2L2, TMEM212, TCF23, NEDD4, TIGD1, KLHL33, ZNF587, SMG1, MBD5, BLOC1S6, USHBP1, ZNF556, PEX26, TMEM45A, DNAJC10, SULT1B1, HMGB1P39, CDKL5, ZNF8, FAM228B,
ZNF37A, ACOT11, SFT2D2, ZNF714, OPHN1, SLC60A2, STARD9, GABPB2, ZNF431, HERC2P5, VPS13B, MGA, PDE6A, HERC2P8, B4GALNT2, LRCH3, AC156455.2, HINFP, PKD1L2, FTO, MDM4, CEACAM22P, CA5A, MANSC1, SCAND2P,
HTN1, SHISA9, RIC3, TBC1D8B, PDE12, C5AR2, FBXL20, C2orf92, OPRD1, RP11-709A23.2, ZNF527, TCEANC2, CCDC125, CFAP54, RASEF, SBF2, CNTNAP3B, SMG1P1, ZNF546, ASPA, ARHGAP28, CRYBB2P1, ZNF264, ZNF713, GPR155,
SAG, TTC7B, PPP5D1P, ZBTB37, ZNF382, YIPF4, TRIM73, C12orf71, CYB5R5, ANKRD36B, AAK1, CFAP69, NPFFR1, TCAF2, ADGRD2, ACBD7, ZNF26, TEX9, ZNF283, ZBTB8A, MORC4, SLC25A16, RP11-124L9.2, LRIG2, ZNF785,
HCAR1, RP11-586D19.1, TMEM192, BMS1P1, VPS13C, DLEU1, RP11-455G16.1, ANKLE1, SCAI, XKR4, ZNF506, NOPCHAP1, ZNF100, FBXO48, BCAS4, RP11-10O17.1, ANKRD36, C2orf81, ASTN2, DISP2, GNRHR2, XRCC2, USP49, PCNX4, ARL17A,
SMAD2, YWHAQP5, PIAS2, ABC7-42404400C24.1, ATP9B, HLA-DQA1, LYRM7, PFN1P2, CCDC30, AKAP9, GTF2IRD2, RNF115, RP11-646I6.3, CPLANE1, KCNE4, LHFPL5, SPC25, ZNF780A, LDHAL6CP, FGF13, ZNF37BP, CFLAR, SPDYE16, APOL4, INTS6,
CACNB4, RP11-153M7.3, KCNV1, ZFP14, RP11-124L9.1, TCTN1, ABCA9, SLC16A7, USP8, MPLKIP, HNRNPA1P54, TIAM2, TMC2, ZNF774, ZNF43, MORN3, RP11-619A10.1, ZNF70, LINC02210, PACRGL, SLFN12L, NMNAT1, LRRC57, LRRC58, PPIP5K2,
DPY19L2P2, PCDHA9, AL023806.1, MGAT4C, SLC33A1, CNEP1R1, EPPIN, POLR2J3, MYLK3, CATSPERG, FBXL2, WDR73, ZKSCAN3, CCSER1, ATM, RPP14, RILPL1, BIRC6, MACF1, ZNF789, TERB1, MAGI2, CTC-281F24.3, AP006285.1, AP006285.2,
SMARCA2, ZNF814, FBXO27, AP002962.1, DMD, HLA-L, POU5F2, OR7E94P, AL353898.1, SMG1P3, ATP6V0A2, ZBTB20, XRN1, ATP10B, PEX13, PHC3, KB-1980E6.2, TMEM213, ZNF470, OR11A1, SBSPON, TOGARAM2, CTD-2245F17.3, LRP2BP, SPRYD4,
ZC3H6, RP11-2I17.1, SPACA6, PLEKHA5, LRRC36, ZNF850, ARID1B, PCDHGA8, OPA3, ADAMTS4, FAM227A, TOR1AIP2, PACC1, MTND4P30, SLITRK5, SPATA6L, ZNF621, ATG12, KCNMB1, PDE4C, SPINK9, TAOK1, RP11-286N22.8, CENPC, RAD51D

Transcription factor: ZNF780B (zinc finger protein 780B)
